# Cysteine

Organism: Homo sapiens
Source: Enrichr library Metabolomics Workbench Metabolites 2022
Set type: enzymes and proteins linked to a metabolite
Resource: https://www.metabolomicsworkbench.org/

Genes (11):
CBS GOT2 MOCOS CDO1 GGCT CARS2 GCLM GCLC PPCS GOT1 CTH
